# FBXL19 (F-box and leucine rich repeat protein 19)

Organism: Homo sapiens
Source: ChEA3 tissue library, osteoblast
Content: genes co-expressed with the factor in samples of this tissue

Co-expressed genes (299):
DUS1L OGFR E2F4 TRABD SCRIB HELZ2 TLNRD1 ZNF703 CACTIN CSNK1E REPIN1 GAK NAA40 HOXD13 CAPN10 RHOT2 CAPN15 AGAP3 REXO1 TMEM259 RNF31 HIP1R ARAP3 TOP3B PRDM8
NDRG4 LLGL1 MAP3K11 TYK2 AGRN HOXC13 CPSF1 SAFB2 KLHL17 BRAT1 GTPBP3 RP11-468E2.4 FZR1 NECTIN2 CSNK1G2 GGA1 PIM3 ISL1 ADAT3 ATG4B MEN1 TSPAN14 E4F1 SHROOM1 AL078584.1
REC8 LYPD3 SALL1 TJAP1 TMEM132A MTA1 SAP25 ARID3A TAPBP ABHD17A CLASRP LRRC14 PCNX3 PRKD2 CSNK1D MIGA2 ZNF710 FBRSL1 SUPT5H CLEC11A PBX4 HIC1 TBX3 SERPINH1P1 SHFL
BATF2 TAF1C NEURL4 MED25 RPL26P3 PIAS4 CTB-50L17.10 HOMER3 NELFA PBX2 LZTS2 HLA-C ZNF316 ECEL1P2 ZFPM1 PPP1R12C CYBC1 ANKRD13D PRR5 MGAT1 UPF1 GRAMD1A IL17RA ECE1 COL7A1
TERT IRF2BPL ZNF775 DHX34 FBXL6 PGS1 SYMPK IL4I1 GPSM1 FAM167A XXBAC-BPG246D15.9 IRF9 RANBP3 TRIM11 WDR55 TMUB1 KRABD3 PPM1F SCAF1 POLRMT WDR90 HOXC12 EDC4 CLDN11 SAFB
MFSD12 TNIP2 TOR4A CTD-2410N18.5 BICRA PHRF1 CNNM1 ZNF444 OR13C2 KMT5C TRMT2A HMG20B CNN2P1 TLE5 TBX2 IER5 HSPB3 LRCH4 AKAP17A ANO4 PCDH8 ZC3H3 TSC22D4 MBOAT7 AKAP8L
CBARP CTD-2545G14.7 ZDHHC23 AC018738.2 SIN3B PRLR SNX19P2 RCC2 PSG9 INPPL1 STK11 CORO6 ZBED10P ATG2A SLC22A31 TRAF7 HOXC11 FAM86KP GPR150 KIFC3 ZC3H4 TBX5 SOCS1 ZNF536 SUCLA2P1
ADCK5 TBX4 EIF4BP2 APBA3 LOC440461 TFAP2A SSTR1 CHRM2 FBRS TNFAIP2 FAM162B S1PR3 ANAPC2 KMT2B VSIG2 PHLDB3 PNPLA2 CHST7 NLGN2 PPP6R1 NR2F6 RPL3P2 MAP3K10 LYPLA2 SH3BP2
CTSC DLG4 MRI1 MAGEC2 SLC7A6OS GATA2 ENTREP3 SRRT GPRIN3 PHACTR1 ZNRF2P1 PIGQ GRIN2D CST5 GMIP CDK10 INPP5E MOV10 PSG11 CTD-2576F9.1 SLC25A28 RP11-80H5.5 ATP5F1EP2 FBXO41 ZC3H7B
FOXF1 PPP1R37 GPRC5B TRHDE HSP90AA6P SHROOM3 INO80E UNC93B6 SNCG SLC22A4 STRA6 EHMT1 C1orf226 RP11-169K16.8 SNAPC4 CRTC2 PRKG2 GPX1P2 INTS11 RP11-64K7.1 SIPA1 RSPO4 OLFM4 PAX3 SBNO2
TRAF2 RAD51L3-RFFL TAP1 ARHGEF1 PSG4 WFS1 STARD3 HLA-H CITED4 CDH24 SFRP1 MAU2 MARK2 PIDD1 F10 RP11-461G12.2 PSG7 TCIM LY6E FBXL12 SLC2A8 HLA-B ZNF598 GLRXP3 SGSM3
STK24P1 DAZAP1 PSG10P ATXN7L2 CTA-351J1.1 RGL3 PIF1 EHMT2 IL7R ADAR CDAN1 MGRN1 DDX51 AGER GPN2 RP11-1035H13.3 TAOK2 KLK6 POLR2A PSG3 CLK3 TRIM14 TMEM120B TMEM94
